# TEF (TEF transcription factor, PAR bZIP family member)

Organism: Homo sapiens
Source: ChEA3, GTEx co-expression library
Content: the 300 genes whose expression follows the factor's most closely across GTEx samples

Co-expressed genes (300):
PHYHIP, LZTS3, CNKSR2, CRTC1, TMEM240, FBXO44, ACTL6B, B4GALNT1, PRRT1, SPTBN4, SLC12A5, IQSEC2, ADGRB3, SCN2B, POU6F1, ATP2B2, ADD2, BSN, SLC35F3, PAK5, CALM1, NUDCD3, CLSTN1, ADGRL1, CACNA1B,
JPH4, CAMK2B, C20orf203, RIPPLY2, FRRS1L, STX1B, KCNQ2, SYNGR1, PDZD4, ATP2B3, ANK2, SEZ6, CLIP3, KCNA2, KIFC2, NDST3, FAM171A2, RHBDL1, MAPT, PURG, KIAA0513, SRGAP3, AMER3, HTR5A-AS1, TRIM9,
RGS7, CACNB4, DLG4, TTBK1, SAMD14, SCAMP5, PRRT2, PDZD7, SPTAN1, CCSAP, C14orf132, CA11, KCTD8, AGAP2, AMIGO1, GOLGA7B, APBB1, MYT1L, TMEM25, PWAR6, SALL2, CELF4, GRIN1, CLVS2, GPR158,
MAPK8IP2, KCNA1, VAMP2, DNM1, SYT3, FAM241B, NMNAT2, HTR5A, OPCML, STXBP1, MAGEE2, TRIM46, CELF5, RIT2, CACNG2, IQSEC3, TTC7B, SH3GL2, KLC2, CLVS1, GPR12, LINC01284, UNC80, KRT222, GDAP1L1,
REEP2, GDI1, LHFPL4, UNC5A, DPP6, BEGAIN, KCNT1, PDPK1, NDRG4, HPCAL4, CDH10, SV2A, PER3, PCLO, BTBD8, AP3B2, CEND1, GABBR1, KCNJ9, IGSF8, RNF112, GPR162, ELAVL3, GABRB2, BRINP1,
GPRASP3, SNAP91, ATP6V1G2, SLC8A2, THRA, NRXN2, CALN1, PSD3, CAMKK1, NYAP1, MAGEE1, TMEM59L, FAM234B, VPS26B, B4GALNT4, ABCG4, PPP2R5B, BEND6, ICA1L, DGCR5, ATP6V0A1, CDH22, NDRG3, MAPK9, RALYL,
LMTK3, ENO2, ARK2C, PRR36, AJM1, KLC1, NTM, BRSK2, STMN3, RTN1, CPT1C, FAM131B, APC2, TMEM151B, AGAP3, CADM3, KNDC1, DOCK3, GRIA2, GPR137C, EFR3B, FAIM2, GRIK2, MAPRE3, CRMP1,
SEPTIN3, LGI1, LINC01963, CLASP2, SNAP25-AS1, CKB, ADAM22, ANKRD13B, CORO2B, PRKCZ, RAB26, ASIC1, WDR17, SVOP, TSPAN7, LINC01750, PRMT8, SRRM3, KCTD2, ADCY1, PIANP, STXBP5L, PTPRR, APBA2, RBFOX3,
SRRM4, LRRTM2, SCN2A, PELI3, TRAPPC6B, CAMTA1, CNNM1, ACAP3, RIMS1, FBXO41, SPOCK2, CPLX2, NBEA, ARHGAP44, MEGF8, UNC13A, GRIA4, MICU3, ATP9A, KCND2, CASKIN1, DSTYK, KIAA0319, PVALEF, IGSF21,
PCNX2, ACSL6, ST8SIA3, PRRT3, PAX6, APBA1, GABRD, ZNF534, BCL7A, RTN4R, MYO5A, EID2B, PARP2, CACNG7, KCNIP4, PACSIN1, TSPYL1, KIF3C, GPM6A, KCND3, CPLX1, SNAP25, AAK1, CHRNB2, TNPO2,
RIMS4, PRNP, CPNE6, DENND6B, DNM3, NAP1L2, BRSK1, CA10, NEURL1, YPEL4, CDH18, MADD, NRXN1, CAMK4, SV2B, TMEM161B-DT, CDIP1, NRXN3, MAPK8IP3, PGBD5, PPM1H, RUNDC3A, NLGN2, TFAP2E, SEPTIN5,
GRM1, LINC00641, ATP6V0E2, L1CAM, GNB5, RABL6, GDAP1, MGAT3, KCNC1, LRRC4B, ARHGDIG, GABRB3, ZIM2-AS1, DISP2, DBP, TBC1D24, LINC02693, CBX7, RAPGEF4-AS1, FAXC, DIRAS2, KIAA1549L, UBAP1L, MAST1, TAGLN3
